# Coumarin

Organism: Homo sapiens
Source: Enrichr library IDG Drug Targets 2022
Set type: protein targets of a drug or compound
Resource: https://drugcentral.org/

Genes (14):
- MAOB (monoamine oxidase B)
- CA6 (carbonic anhydrase 6)
- CA5A (carbonic anhydrase 5A)
- CA7 (carbonic anhydrase 7)
- CA2 (carbonic anhydrase 2)
- CA13 (carbonic anhydrase 13)
- CA9 (carbonic anhydrase 9)
- CA14 (carbonic anhydrase 14)
- CA3 (carbonic anhydrase 3)
- CA5B (carbonic anhydrase 5B)
- CA4 (carbonic anhydrase 4)
- CA1 (carbonic anhydrase 1)
- MAOA (monoamine oxidase A)
- CA12 (carbonic anhydrase 12)
